microRNA set: ARMCX1
Species: Homo sapiens
Database: miEAA, NPInter mature

microRNAs (52):
- hsa-miR-527
- hsa-miR-944
- hsa-miR-487b-3p
- hsa-miR-514b-3p
- hsa-miR-885-3p
- hsa-miR-7-2-3p
- hsa-miR-495-3p
- hsa-miR-548u
- hsa-miR-186-3p
- hsa-miR-34b-3p
- hsa-miR-23b-3p
- hsa-miR-1302
- hsa-miR-548d-3p
- hsa-miR-3156-5p
- hsa-miR-521
- hsa-miR-195-3p
- hsa-miR-513c-5p
- hsa-miR-548l
- hsa-miR-3123
- hsa-miR-15b-3p
- hsa-miR-126-3p
- hsa-miR-3160-3p
- hsa-miR-551b-3p
- hsa-miR-4298
- hsa-miR-15a-3p
- hsa-miR-3122
- hsa-miR-130b-3p
- hsa-miR-424-3p
- hsa-miR-1208
- hsa-miR-16-2-3p
- hsa-miR-616-3p
- hsa-miR-497-3p
- hsa-miR-524-3p
- hsa-miR-7-1-3p
- hsa-miR-216b-5p
- hsa-miR-130a-3p
- hsa-miR-3133
- hsa-miR-32-3p
- hsa-miR-646
- hsa-miR-16-1-3p
- hsa-miR-520d-3p
- hsa-miR-23a-3p
- hsa-miR-668-3p
- hsa-miR-1301-3p
- hsa-miR-570-3p
- hsa-miR-548x-3p
- hsa-miR-503-5p
- hsa-miR-224-3p
- hsa-miR-518a-3p
- hsa-miR-1283
- hsa-miR-3121-3p
- hsa-miR-1207-3p
